Organism: Caenorhabditis elegans
Source: TFLink, small- and large-scale evidence

Targets (943):
aak-2, aakg-5, aars-1, aat-3, abcf-2, abhd-11.2, abts-1, acc-4, acin-1, aco-2, acs-19, act-1, act-2, act-3, acy-1, agl-1, agt-2, ahsa-1, ain-1, ajm-1, aka-1, akap-17A, akir-1, akt-2, alg-1,
alg-2, alg-5, algn-5, alh-9, ama-1, amph-1, anc-1, anmt-2, ant-1.1, apa-2, apb-1, apm-3, aps-1, aps-2, arf-1, arid-1, arp-1, arrd-6, arx-7, asb-2, asd-1, asg-2, ash-2, ast-1, atad-3,
atf-6, atg-16.1, atg-9, atg9, atm-1, atp-1, atp-3, attf-2, attf-3, atx-2, bag-1, bath-10, bath-25, bath-42, bet-2, bir-1, bmy-1, bra-1, brc-1, btf-1, cab-1, cah-4, calf-1, calm-1, calu-1,
cap-1, cap-2, cbp-1, ccar-1, ccb-1, ccch-1, cct-6, cct-7, cct-8, ccz-1, cdc-14, cdc-42, cdc-48.1, cdc-6, cdk-11.2, cdk-5, cdk-7, cdk-9, cebp-1, cec-5, ceh-100, ceh-2, ceh-27, ceh-38, ceh-39,
ceh-58, ceh-83, cept-2, cgh-1, chaf-2, chd-7, chin-1, chmp-7, chst-1, chtl-1, cic-1, cids-2, cJTB-like, clec-104, clec-139, clic-1, cls-2, clsp-1, clu-1, cmk-1, cnk-1, cnnm-2, cnx-1, coel-1, cogc-2,
coh-1, col-142, col-185, col-38, copa-1, copb-2, copz-1, coq-3, cox-14, cox-5A, cox-5B, cox-6A, cox-6B, cpf-1, cpf-2, cpi-2, cpn-3, cpsf-1, crh-2, crt-1, csc-1, ctf-4, ctg-1, cul-4, cup-14,
cutl-24, cyb-1, cyc-1, cyc-2.1, cye-1, cyk-4, cyn-3, cyn-4, cyn-5, cyn-8, cytb-5.1, czw-1, dad-1, daf-16, daf-19, dagl-2, dcn-1, ddp-1, dgk-2, dhhc-14, dhs-27, dhs-8, din-1, dlc-1, dld-1,
dlst-1, dnc-1, dnj-12, dnj-13, dnj-14, dnj-19, dnj-28, dnj-29, dnj-5, dnj-9, dnsn-1, dot-1.1, dpff-1, dpm-3, dpy-22, dpy-23, dpy-27, drap-1, drr-2, dsh-1, dve-1, dyci-1, dyn-1, dyrb-1, ears-2,
eat-16, eat-20, eat-6, ech-2, edc-4, eea-1, eef-1A.1, eef-1B.1, eef-1G, eef-2, eel-1, efa-6, egg-5, egl-21, egl-27, egl-30, egl-38, egl-4, egrh-3, eif-2Bgamma, eif-3.B, eif-3.C, eif-3.E, ekl-4, ell-1,
emb-1, emb-5, enpl-1, ensa-1, ent-2, ent-6, eor-2, epc-1, epg-6, epg-7, epn-1, erd-2.2, erfa-3, ergi-3, erm-1, erp-44.1, evl-14, fahd-1, fan-1, farl-11, fau-1, fbxa-137, fbxa-153, fbxa-176, fbxb-58,
fbxc-23, fib-1, figl-1, fipr-17, fkb-1, fkh-7, flcn-1, fld-1, flh-3, fmi-1, frg-1, ftt-2, fum-1, fust-1, gap-2, gcn-1, gcy-33, gdh-1, gei-6, gei-8, gfat-1, gfi-3, git-1, glit-1, glr-6,
gly-12, gly-13, gmeb-1, gmps-1, goa-1, gpa-7, gpa-9, gpap-1, gpc-2, gpr-2, grk-1, grp-1, gsa-1, gsp-2, gst-27, gst-40, gst-43, gtsf-1, gut-2, hars-1, hat-1, hda-6, hel-1, hhat-1, hil-7,
hip-1, his-1, his-2, his-24, his-3, his-4, his-48, his-72, hlh-11, hlh-30, hmg-1.1, hmg-1.2, hmg-11, hmg-20, hmgs-1, hmp-1, hpo-18, hpo-9, hpr-17, hrpa-1, hrpf-1, hrpk-1, hrpr-1, hrpu-1, hrpu-2,
hsp-1, hsp-110, hsp-3, hsp-60, hsp-90, hsr-9, hst-6, htz-1, hum-5, hxk-2, hyls-1, icd-1, icd-2, idh-1, idh-2, idha-1, ifbp-1, ife-2, ifet-1, iff-2, ift-43, ify-1, igcm-3, ile-2, imb-1,
imb-3, immt-1, imp-2, imp-3, inos-1, ins-39, ints-4, inx-12, inx-3, ipla-2, ipla-6, islo-1, isp-1, ivns-1, jhdm-1, jkk-1, jmjd-1.2, jph-1, jtr-1, jun-1, kbp-4, kcc-3, kel-3, kgb-1, kin-1,
kin-20, kin-29, klc-1, kle-2, klp-11, klp-18, klp-20, knl-2, krr-1, kvs-3, larp-1, larp-5, lbp-4, ldh-1, lec-1, let-607, let-70, let-92, lev-9, lfi-1, lgc-27, lgc-47, lgg-1, lgg-2, lgg-3,
lgl-1, lido-13, lido-7, lig-4, lin-13, lin-14, lin-15B, lin-23, lin-25, lin-28, lin-35, lin-36, lin-38, lin-40, lin-42, lin-49, lin-53, lin-54, lin-59, lin-66, lin-7, lin-9, lir-3, lit-1, lmd-1,
lmd-2, lmd-3, lmn-1, lmp-1, lntl-1, lpr-3, lpr-4, lpr-6, lron-14, lron-3, lsm-7, lst-5, lst-6, lsy-12, lsy-2, ltd-1, maa-1, mab-20, maco-1, madf-10, madf-11, madf-2, madf-9, mak-2, malt-1,
mans-3, maph-1.1, math-33, mbk-1, mboa-7, mca-2, mcm-7, mcrs-1, mdf-2, mdl-1, mdt-1.2, mdt-19, mdt-26, mec-7, mek-1, mek-5, mekk-3, memb-1, mes-2, met-1, mex-1, mif-3, mif-4, mig-15, mig-38,
misc-1, mix-1, miz-1, mlc-3, mlc-5, mlk-1, mnk-1, mog-3, mog-4, mom-1, mrck-1, mrg-1, mrpl-15, mrpl-23, mrpl-28, mrpl-37, mrpl-45, mrps-21, mrps-25, mrps-7, mtcu-2, mtm-3, mtr-4, mtrr-1, mtx-1,
mut-15, myo-2, myrf-1, myrf-2, nac-3, nas-10, ncs-2, ndk-1, nduf-2.2, nfki-1, nfyc-1, nhl-2, nhr-1, nhr-119, nhr-255, nhr-32, nhr-34, nhr-40, nhr-47, nhr-48, nhr-49, nhr-50, nhr-59, nhr-64, nhr-65,
nhr-66, nhr-85, nhx-5, nkb-1, nlp-16, nmat-2, noa-1, nol-10, nos-3, npp-18, npp-3, npp-6, npp-7, npr-23, nra-2, nrde-2, nrde-4, nspc-17, ntl-11, ntl-2.1, num-1, nurf-1, oga-1, ogt-1, oig-5,
orc-5, otub-1, otub-2, pab-1, pab-2, pabp-2, pac-1, pak-2, pals-27, pan-1, panl-3, paqr-1, par-2, par-5, pas-4, pat-6, pbrm-1, pcaf-1, pcm-1, pcn-1, pde-2, pde-6, pdhk-2, pdi-2, pdi-6,
pdr-1, perm-3, pfd-3, pfn-1, pfs-2, pghm-1, phb-2, phf-34, phip-1, pigm-1, piit-1, pinn-1, pisy-1, pkc-1, plp-2, plrg-1, pola-1, polh-1, ppk-3, ppm-1.A, ppm-1.D, ppm-1.G, ppm-1.H, ppm-2, pqn-21,
pqn-51, pqn-59, pqn-70, pqn-71, pqn-74, pqn-80, pqn-87, prdx-2, prmn-1, pro-1, prp-19, prp-8, ptr-15, ptr-24, ptrn-1, puf-9, rab-11.1, rab-18, rab-3, rab-5, rab-7, rad-51, ral-1, rbc-1, rbc-2,
rbd-1, rbg-1, rbg-2, rbm-3.1, rbm-3.2, rbpl-1, rcor-1, rde-3, rde-4, ret-1, rfc-4, rfp-1, rga-1, rga-8, rgef-1, rgr-1, rgs-1, rgs-5, rgs-6, rheb-1, rhgf-2, ric-19, ric-3, rme-4, rmh-2,
rnf-121, rocf-1, rom-4, rpb-11, rpb-3, rpb-8, rpl-11.2, rpl-12, rpl-14, rpl-15, rpl-18A, rpl-21, rpl-22, rpl-23, rpl-24, rpl-26, rpl-29, rpl-3, rpl-30, rpl-31, rpl-32, rpl-34, rpl-35, rpl-35A, rpl-37A,
rpl-38, rpl-39, rpl-41.2, rpl-5, rpl-7, rpl-7A, rpl-8, rpn-11, rpn-3, rpn-9, rps-10, rps-12, rps-15, rps-15A, rps-19, rps-20, rps-21, rps-23, rps-24, rps-27A, rps-28, rps-29, rps-3, rps-3A, rps-4,
rps-5, rps-6, rpt-2, rpt-4, rpt-6, rsd-3, rsl-24D1, rsp-1, rsp-2, rsp-6, rsp-7, rsp-8, rsr-1, rsu-1, ruvb-1, ruvb-2, saeg-2, sams-3, samt-1, san-1, sar-1, sas-4, sas-5, sav-1, sax-1,
sax-7, scc-2, sco-1, scpl-1, scpl-3, scyl-1, sdc-1, sdc-2, sdha-1, seb-2, sec-15, sec-16A.2, sec-24.1, sec-61.B, sec-61.G, seip-1, sel-10, sel-2, sel-5, selt-1.1, sem-5, serp-1.1, set-16, set-21, set-26,
set-30, set-4, set-6, sftb-1, sfxn-1.2, shc-1, simr-1, sip-1, ska-3, sld-2, sly-1, sma-2, smgl-2, smo-1, smr-1, sms-2, smu-1, snap-1, snfc-5, sng-1, snpc-3.4, snr-2, snr-4, snrp-40.1, snt-2,
snt-4, snx-1, somi-1, sop-2, sor-3, spas-1, spat-2, spat-3, spc-1, spcs-2, spd-5, spds-1, spe-39, spe-48, spk-1, spn-4, spo-11, spr-3, sqd-1, sra-39, sre-23, sre-26, srh-16, srh-89, sri-5,
srlf-1, srpa-68, srr-10, srz-42, ssup-72, sti-1, str-12, strm-1, sucl-1, suds-3, sup-26, supr-1, swp-1, swsn-1, swsn-4, swsn-6, swsn-9, syd-2, syf-2, sym-3, sym-4, taf-11.3, taf-12, taf-3, taf-4,
tag-273, tag-280, tag-281, tag-294, tag-340, tag-65, tasp-1, tbc-14, tbc-18, tctn-1, tent-5, thoc-5, thoc-7, tim-1, timm-23, tmed-10, tofu-1, tomm-20, top-2, tos-1, tram-1, trap-2, trap-3, tre-1, tres-1,
trpp-9, trr-1, try-3, tsp-21, ttc-4, ttc-7, ttll-4, tub-2, twf-2, twk-5, ubc-12, ubc-25, ubc-3, ubc-6, ubc-9, ubq-1, ubq-2, ubxn-2, ubxn-3, ucr-2.1, ucr-2.2, ufd-2, uggt-1, ugtp-1, unc-1,
unc-108, unc-11, unc-112, unc-115, unc-119, unc-14, unc-16, unc-23, unc-33, unc-34, unc-36, unc-37, unc-40, unc-6, unc-60, unc-62, unc-73, unc-76, unc-84, unc-85, unc-94, unc-96, urm-1, usp-3, utx-1,
uvs-1, vab-1, vab-10, vang-1, vha-12, vha-13, vha-15, vha-8, vhp-1, vig-1, vpr-1, vps-25, vps-32.1, vps-36, vps-37, vps-4, vps-45, vps-51, vps-60, wapl-1, wdr-23, wdr-46, wdr-48, wee-1.3, wht-3,
wip-1, wrt-3, wts-1, wve-1, xbp-1, xnd-1, xpo-1, zen-4, zfp-1, zfp-3, zig-1, zipt-9, znf-207, zoo-1, ztf-13, ztf-27, ztf-7, ztf-9

Transcription factor: pros-1 (Homeobox protein prospero homolog 1)
